inorganic ion homeostasis
Macaca mulatta, Gene Ontology annotations

Any process involved in the maintenance of an internal steady state of inorganic ions within an organism or cell.

Identifier: GO:0098771
Parent terms: is a chemical homeostasis
Child terms with annotated genes: intracellular iron ion homeostasis (57); intracellular zinc ion homeostasis (33); magnesium ion homeostasis (9); phosphate ion homeostasis (17); sulfate ion homeostasis (1); chloride ion homeostasis (6); copper ion homeostasis (7); manganese ion homeostasis (5); calcium ion homeostasis (152); potassium ion homeostasis (18); sodium ion homeostasis (23); multicellular organismal-level iron ion homeostasis (12); ammonium homeostasis (5)
Aspect: biological process
Evidence codes: IBA biological aspect of ancestor; IEA electronic annotation

Genes annotated directly (3):
- FBXL5 (F-box and leucine rich repeat protein 5): involved in, IEA
- FXN (frataxin): involved in, IEA
- UNC93A (unc-93 homolog A): involved in, IBA

Further genes annotated to more specific terms (299):
EGLN1, SLC39A8, HAMP, MCOLN1, SELENOK, BOLA2B, ABCB7, MT4, ANXA6, HEPHL1, SLC11A1, ATP1A1, SLC40A1, SLC24A2, SMAD5, HMOX1, ALPL, SLC24A4, WNK1, SCNN1B, COMMD1, SLC39A7, THADA, CHERP, SLC17A8,
FRRS1, ENPP1, DRD4, CIB3, SOD1, MICU2, WFS1, STK39, KCNE3, ATP2A3, XPR1, TRPV5, ATP13A2, PRKACA, SLC24A3, TMEM165, OTC, SLC30A7, DMTN, ARF1, CAV1, SLC10A7, A0A1D5RAZ7, TRPC1, EDNRB,
PACS2, CYB561, KCTD17, MT1X, ATP1B3, TMEM94, A0A5F8A118, CALCA, LETM1, CCDC47, SLC30A10, KCTD7, CDH5, CYP27B1, CAV2, ATP1B1, ATP13A4, ISCU, CCL5, LOC709619, NDST1, F2, HTR2B, TGM2, MYC,
CYBRD1, GLRX3, TMEM203, WNT5A, AFG3L2, SLC8B1, FTHL17, WNK4, KCNH2, MT1F, TFRC, MCUB, CASQ2, CCDC22, ACO1, FGF23, RYR1, RYR2, PML, GDF2, HCRTR1, MAIP1, ACVR2B, KCNA1, KCNQ1,
FTH1, SMAD1, GRID2IP, TFR2, TRPM7, SLC9B2, CDH23, ATP13A5, TRPC5, LOC114675515, LOC709712, MT3, NDFIP1, SLC34A2, ATP2C1, ATP2C2, ATP13A3, SLC12A5, TMEM174, SLC9A3, SLC39A4, ATP2B3, PSEN2, RAP1GDS1, EDN3,
PTH, ENPP3, ATP6V0A2, ATP1A4, CIB2, CNNM2, CNR1, FAM20A, ANKRD9, VMA22, ATP2A1, VPS54, CHRNA7, ATP6V0D1, CBWD3, ATP4B, A0A5F8AH36, TPCN2, FATE1, ATP6V1G1, ZNHIT1, SLC34A1, CALB1, SLC17A7, ATP7A,
NT5E, ITPR1, MCU, SLC39A6, BDH2, HFE, SCNN1A, SLC9A1, BAK1, HTR2C, CALB2, TRPC7, NCOA4, DHRS7C, A0A5F8A269, SV2B, CCR1, TMCO1, ATP6V1B1, SCNN1G, B2M, SLC41A1, TRPC6, MT2A, PSEN1,
STC2, HPX, STOML2, SLC35G1, MCUR1, CLCC1, SMDT1, TMEM178A, KCNJ13, SFRP4, CNNM3, TMTC2, CALHM5, GCM2, SLC24A5, SLC8A1, SCN9A, SCARA5, SLC24A1, HEPH, HTR2A, SLC30A9, CHP1, BOK, SPP1,
MT1E, SLC39A13, ATP2B4, ATP2B1, SLC8A3, RYR3, HERPUD1, ATP1B2, FTMT, CALCB, PDZD8, SLC39A9, TMC8, EDNRA, CNNM1, STIM2, TMC6, ANKH, SPPL2C, NPTN, CP, PTH1R, TMPRSS6, ATP6AP1, LOC708874,
NPPC, CAV3, ABCC6, EDN2, RHCG, LOC707011, TMEM64, ATP2B2, ATP7B, FTL, EDN1, ATP2A2, MICU1, KCNMA1, RHCE, SLC11A2, SMAD9, TRPA1, RHAG, LOC709451, SLC1A1, ATP12A, TRPC3, C19H19orf12, RHBG,
CYP11B2, CNNM4, SLC25A23, RMDN3, CCL3, SLC30A1, TRPC4, JPH2, GLRX5, CA12, HJV, SLC34A3, PKHD1, ATP4A, LOC709273, ASPH, ATP1A3, CYB561A3, KCNH1, ATP13A1, CD40, CYP4F11, NUBP1, CASR, KCNK16,
VMA12, SLC8A2, CCL8, SLC17A6, TMEM163, SCNN1D, STIM1, SLC30A5, DRD3, SLC30A8, BMP2, MICU3, A0A5F8APL3, STC1, SLC39A14, YWHAE, IREB2, TF, BMP6, GPER1, ITPR3, PICALM, TRPV4, HCRTR2
